Organism: Rattus norvegicus
Source: SMPDB, Enrichment Map gene sets
Note: members projected from human orthologs

Genes (25):
- Akr1c3 (aldo-keto reductase family 1, member C3)
- Alox12 (arachidonate 12-lipoxygenase, 12S type)
- Alox12b (arachidonate 12-lipoxygenase, 12R type)
- Alox15 (arachidonate 15-lipoxygenase)
- Alox15b (arachidonate 15-lipoxygenase, type B)
- Alox5 (arachidonate 5-lipoxygenase)
- Cbr1 (carbonyl reductase 1)
- Cyp2b2 (cytochrome P450, family 2, subfamily b, polypeptide 2)
- Cyp2e1 (cytochrome P450, family 2, subfamily e, polypeptide 1)
- Cyp2j4 (cytochrome P450, family 2, subfamily j, polypeptide 4)
- Cyp2u1 (cytochrome P450, family 2, subfamily u, polypeptide 1)
- Cyp4f17 (cytochrome P450, family 4, subfamily f, polypeptide 17)
- Cyp4f18 (cytochrome P450, family 4, subfamily f, polypeptide 18)
- Cyp4f4 (cytochrome P450, family 4, subfamily f, polypeptide 4)
- Ephx2 (epoxide hydrolase 2)
- Gpx1 (glutathione peroxidase 1)
- Lta4h (leukotriene A4 hydrolase)
- Ltc4s (leukotriene C4 synthase)
- Prxl2b (peroxiredoxin like 2B)
- Ptgds (prostaglandin D2 synthase)
- Ptges (prostaglandin E synthase)
- Ptgis (prostaglandin I2 synthase)
- Ptgs1 (prostaglandin-endoperoxide synthase 1)
- Ptgs2 (prostaglandin-endoperoxide synthase 2)
- Tbxas1 (thromboxane A synthase 1)

Pathway: Rofecoxib Action Pathway
Identifier: SMP0000087
